# dorso-rostral cluster

Organism: Danio rerio
Source: ZFIN single-gene phenotypes, by affected structure or process
Aspect: zebrafish anatomy

Early-forming telencephalic neural cluster.  Neurons of the dorso-rostral cluster (drc) extend axons to form the supra-optic tract (SOT) and the anterior commissure (AC).

Genes whose perturbation gives this phenotype (4):
- axin1 (axin 1): (absent) axin1<tm13/tm13> ZDB-PUB-970210-16
- dcc (DCC netrin 1 receptor): (axon extension process quality) b1204Tg + MO1-dcc ZDB-PUB-120522-15; (axon extension process quality) b1204Tg + MO3-dcc ZDB-PUB-120909-8; (neuron projection misrouted) b1204Tg + MO3-dcc ZDB-PUB-120909-8; 10 more
- neo1a (neogenin 1a): (neuron decreased amount) WT + MO2-neo1a ZDB-PUB-040415-3
- robo2 (roundabout, axon guidance receptor, homolog 2 (Drosophila)): (neuron projection mislocalised) b1204Tg + MO5-robo2 ZDB-PUB-120909-8; (neuron projection misrouted) b1204Tg + MO5-robo2 ZDB-PUB-120909-8; (axon extension process quality) b1204Tg + MO5-robo2 ZDB-PUB-120909-8; 3 more

Identifier: ZFA:0007001
Synonyms: dorsal rostral cluster; dorsorostral cluster; drc
Parent terms: is a anatomical entity; is a portion of tissue; part of telencephalon
